Organism: Homo sapiens
Source: miEAA, miRPathDB GO Biological process mature

microRNAs (41):
hsa-miR-200a-3p hsa-miR-200c-3p hsa-miR-449a hsa-miR-96-5p hsa-miR-101-3p hsa-miR-206 hsa-miR-126-3p hsa-miR-29c-3p hsa-miR-34a-5p hsa-miR-29b-3p hsa-miR-199a-5p hsa-miR-205-5p hsa-miR-140-5p hsa-miR-98-3p hsa-miR-196b-5p hsa-miR-218-5p hsa-miR-22-3p hsa-miR-29b-1-5p hsa-miR-148a-3p hsa-miR-1471 hsa-miR-34c-5p hsa-miR-138-5p hsa-miR-27a-3p hsa-miR-141-3p hsa-miR-21-5p
hsa-miR-29a-3p hsa-miR-181a-5p hsa-miR-223-3p hsa-miR-145-5p hsa-miR-429 hsa-miR-9-5p hsa-miR-212-3p hsa-miR-200b-3p hsa-miR-133b hsa-miR-495-3p hsa-miR-422a hsa-miR-574-3p hsa-miR-1181 hsa-miR-33b-5p hsa-miR-125a-5p hsa-miR-1-3p

microRNA set: visual system development
